Transcription factor: ZNF165 (zinc finger protein 165)
Species: Homo sapiens
Database: ChEA3 tissue library, lung
Content: genes co-expressed with the factor in samples of this tissue

Co-expressed genes (300):
EIF4A3, CKS2, TGDS, SLC25A5, EIF6, BUD31, ZNF706, PMAIP1, NOP16, RPF2, NGDN, SIVA1, MRPL58, PSMA2, EIF5, MRPL13, AK6, CDKN3, RHEB, C11orf98, MRPS24, PSMB3, TMED1, SURF2, BIK,
HSBP1L1, GRPEL1, CRB3, H2AZ1, NXT1, PSMA3, H3-3B, ARL4A, PSPHP1, NAA20, EXOSC8, ABITRAM, MRM3, SNRPC, NCBP2AS2, CXCL2, PTTG1, EIF2S1, UQCC4, PSMB1, NIFK, STYXL1, RP11-208G20.2, BANF1, PDCL3,
DDX39A, DBNDD2, PDCL3P4, RPL7P32, CHCHD2, C19orf53, SLC35F2, SBDS, ZNRD2, CFAP20, AC079250.1, ANAPC10, FDX2, CDK2AP2, SDHD, NUBP1, PSMA7, HAUS7, OCIAD2, PEX3, RP11-646D13.1, TMEM216, MRPL36, CHMP2A, TIMM21,
DCAF13, RPP21, ECE2, MRPL22, PAK1IP1, CCNB1, RPL7, MRPS28, NOSIP, THOC3, TAF9, LTV1, MRPL11, SELENOH, THOC6, PINX1, RPP40, MRPL54, NME1, PPIAP6, CYCS, UCHL3, PRSS3, QDPR, MRPL32,
CTB-50E14.5, MRPL15, NDUFB9, MYDGF, WDR83OS, MLF1, LSM4, DPY30, CCDC124, PDCD6, AC068533.7, CDA, CAPZA2, ZSCAN12P1, SBDSP1, EXOSC4, AIMP2, EIF3M, RP11-270C12.3, CLIC1, PRSS21, RPL7P44, ST7, NDUFB7, RPL7P16,
TRIAP1, SNRPD2, BUD23, PSMC2, GGCT, NDUFA13, TTC1, ABCE1, RPL26L1, UPP1, EXOSC5, NT5DC4, MRPS18C, MRPL50, MRPS9, KRABD1, MRPL21, NOL7, PSPH, ELL3, DCUN1D5, CH17-13I23.3, XAGE1A, TMEM126B, SLC25A39,
MRPL18, RP11-240B13.2, RTCB, LINC00431, COPS8, PSMA1, REXO2, PSMB6, RAN, PDCD2L, DTYMK, CBX3, BZW2, GTF3A, SDCBP, C1GALT1C1, AL022067.1, TEFM, PRDX2, PSMC1P1, MRPL39, POLR1F, MRPS7, MORF4L2, PPIAP21,
CTAGE15, PSMB5, NEDD8, MPHOSPH6, LCMT1, DDX47, BABAM1, COXFA4, KRT19, PPIAP11, TOMM34, ZSCAN16, RPL7P6, SAAL1, MRPS17, CIAO2A, SDHAF3, MRM2, MRPL27, PSMC6, EIF2S2, PSMG1, CHCHD7, LAGE3, UQCC3,
HUS1, STAG3L4, PMS2P10, KDF1, TMEM208, TRIP13, NR2C2AP, SNW1, ADIRF, LRRC61, RPA3, POP7, EEF1E1, TEX30, PPP2CA, RPL7P47, DPM2, PDZD11, CYC1, MRPS15, XAGE1B, ANXA3, POLG2, SYNE4, COMMD5,
MIF, ARC, ASL, SERTAD1, TRMT112, CLDN4, ZFAND2A, PFDN1, ISCA2, DNTTIP1, LSM5, INTS12, NDUFAB1, THYN1, ARL16, MRPL34, RPL36AL, RP11-462B18.1, RBM7, DUSP23, NUP42, CACYBP, OVOL1, ELOF1, ANXA1,
ZNG1B, MICOS13, DCTPP1, PLGRKT, COQ3, MET, HIKESHI, NDUFS8, LDHA, ANAPC11, GADD45GIP1, RSL1D1, MED10, COA3, MRPL16, SLC67A1-AS, RP11-383G10.3, MDH1, CALHM1, FOSL1, NHP2, SLC52A3, PSMG3, MTCP1, AC024592.12,
TMEM14C, RNF114, C18ORF21, PTRH2, CFAP298, ATG3, MRPL1, TRAPPC4, TFPT, HSPE1-MOB4, HINT2, RP11-391L3.5, RPL7P9, CNBP, HNRNPH2, MRPS18B, MMADHC, NDUFB10, ACTL6A, POLD2, AC073657.1, RPL7P23, TMA16, GEMIN7, POLR1H
